Organism: Xenopus tropicalis
Source: Alliance of Genome Resources disease annotations
Evidence codes: IEA electronic annotation

Associated genes (1):
- armc5 (armadillo repeat containing 5): implicated via orthology, IEA based on ARMC5 (Hsa)

Disease: ACTH-independent macronodular adrenal hyperplasia 2
An ACTH-independent macronodular adrenal hyperplasia that has material basis in a combination of autosomal dominant and second hit somatic mutation in the ARMC5 gene on chromosome 16p11.2.
Identifier: DOID:0111624
Synonyms: AIMAH2; macronodular adrenal hyperplasia 2; primary macronodular adrenal hyperplasia
Parent terms: is a ACTH-independent macronodular adrenal hyperplasia; is a Cushing Syndrome
